Organism: Homo sapiens
Source: MSigDB 2026.2.Hs, GO biological process

Members (9):
DNPH1, GDA, GUK1, NT5C, NT5C1A, NT5C2, NT5DC4, NT5M, XDH

Gene list: GOBP_DGMP_METABOLIC_PROCESS
dGMP metabolic process
Exact source: GO:0046054
